Set: HP_GENERALIZED_NON_CONVULSIVE_STATUS_EPILEPTICUS_WITHOUT_COMA
Species: Homo sapiens
Database: MSigDB 2026.2.Hs, Human Phenotype Ontology
Description: Generalized non-convulsive status epilepticus without coma. Generalized non-convulsive status epilepticus without coma is a type of status epilepticus without prominent motor signs, which is electrographically generalized. It is a prolonged absence seizure. [PMID:26336950]
Exact source: HP:0032860

Members (18):
- ADGRV1 (adhesion G protein-coupled receptor V1)
- CDKN1B (cyclin dependent kinase inhibitor 1B)
- CDKN2B (cyclin dependent kinase inhibitor 2B)
- CPA6 (carboxypeptidase A6)
- DNM1 (dynamin 1)
- FGF13 (fibroblast growth factor 13)
- GABRD (gamma-aminobutyric acid type A receptor subunit delta)
- GABRG2 (gamma-aminobutyric acid type A receptor subunit gamma2)
- HCN1 (hyperpolarization activated cyclic nucleotide gated potassium channel 1)
- MEN1 (menin 1)
- POLG (DNA polymerase gamma, catalytic subunit)
- PRRT2 (proline rich transmembrane protein 2)
- SCN1A (sodium voltage-gated channel alpha subunit 1)
- SCN1B (sodium voltage-gated channel beta subunit 1)
- SCN2A (sodium voltage-gated channel alpha subunit 2)
- SCN9A (sodium voltage-gated channel alpha subunit 9)
- SLC32A1 (solute carrier family 32 member 1)
- STX1B (syntaxin 1B)
